Relations of Homo sapiens RIN3 in MSigDB transcription factor motif sets, through Pathway Commons

RIN3 has its expression controlled by CEBPA; CEBPB; ETS1; ETS2; ETV7.